# 90S preribosome (GO:0030686)

Organism: Homo sapiens
Source: miEAA, GO Annotations indirect mature

microRNAs (292):
hsa-let-7a-5p, hsa-let-7b-5p, hsa-let-7e-5p, hsa-miR-1-3p, hsa-miR-1-5p, hsa-miR-100-5p, hsa-miR-103a-3p, hsa-miR-103b, hsa-miR-106a-5p, hsa-miR-106b-3p, hsa-miR-107, hsa-miR-1182, hsa-miR-1200, hsa-miR-1206, hsa-miR-1207-5p, hsa-miR-122-5p, hsa-miR-1224-3p, hsa-miR-1226-3p, hsa-miR-1227-3p, hsa-miR-1234-3p, hsa-miR-124-3p, hsa-miR-1260a, hsa-miR-1260b, hsa-miR-1268a, hsa-miR-1268b,
hsa-miR-1276, hsa-miR-1279, hsa-miR-1281, hsa-miR-129-5p, hsa-miR-1296-5p, hsa-miR-1297, hsa-miR-1303, hsa-miR-1304-3p, hsa-miR-130b-5p, hsa-miR-143-5p, hsa-miR-150-5p, hsa-miR-16-5p, hsa-miR-181b-5p, hsa-miR-1827, hsa-miR-186-3p, hsa-miR-1915-3p, hsa-miR-193b-3p, hsa-miR-193b-5p, hsa-miR-197-3p, hsa-miR-1972, hsa-miR-1976, hsa-miR-2054, hsa-miR-216b-3p, hsa-miR-218-5p, hsa-miR-219a-5p,
hsa-miR-219b-5p, hsa-miR-2276-3p, hsa-miR-24-3p, hsa-miR-25-3p, hsa-miR-2681-3p, hsa-miR-26a-5p, hsa-miR-26b-5p, hsa-miR-302f, hsa-miR-30a-3p, hsa-miR-30a-5p, hsa-miR-30d-3p, hsa-miR-30e-3p, hsa-miR-3116, hsa-miR-3135b, hsa-miR-3149, hsa-miR-3157-5p, hsa-miR-3170, hsa-miR-3187-3p, hsa-miR-3194-3p, hsa-miR-3199, hsa-miR-32-5p, hsa-miR-325, hsa-miR-335-3p, hsa-miR-342-3p, hsa-miR-34a-5p,
hsa-miR-3612, hsa-miR-3613-3p, hsa-miR-3622a-5p, hsa-miR-363-3p, hsa-miR-3652, hsa-miR-365a-5p, hsa-miR-365b-5p, hsa-miR-3664-5p, hsa-miR-3667-3p, hsa-miR-367-3p, hsa-miR-3672, hsa-miR-3689d, hsa-miR-371a-5p, hsa-miR-371b-5p, hsa-miR-372-5p, hsa-miR-373-5p, hsa-miR-377-5p, hsa-miR-3907, hsa-miR-3937, hsa-miR-3973, hsa-miR-411-5p, hsa-miR-4267, hsa-miR-4269, hsa-miR-4275, hsa-miR-4279,
hsa-miR-4284, hsa-miR-4290, hsa-miR-4299, hsa-miR-4307, hsa-miR-4310, hsa-miR-4324, hsa-miR-4423-5p, hsa-miR-4430, hsa-miR-4435, hsa-miR-4438, hsa-miR-4443, hsa-miR-4445-5p, hsa-miR-4465, hsa-miR-4466, hsa-miR-4474-5p, hsa-miR-451b, hsa-miR-452-3p, hsa-miR-4524a-3p, hsa-miR-4524b-3p, hsa-miR-4528, hsa-miR-455-3p, hsa-miR-4633-5p, hsa-miR-4638-5p, hsa-miR-4649-3p, hsa-miR-4654,
hsa-miR-4667-3p, hsa-miR-4668-5p, hsa-miR-4687-5p, hsa-miR-4690-3p, hsa-miR-4696, hsa-miR-4701-5p, hsa-miR-4714-5p, hsa-miR-4715-3p, hsa-miR-4722-3p, hsa-miR-4722-5p, hsa-miR-4726-3p, hsa-miR-4727-5p, hsa-miR-4733-3p, hsa-miR-4735-5p, hsa-miR-4736, hsa-miR-4753-3p, hsa-miR-4755-3p, hsa-miR-4755-5p, hsa-miR-4763-3p, hsa-miR-4763-5p, hsa-miR-4768-3p, hsa-miR-4768-5p, hsa-miR-4769-3p, hsa-miR-4769-5p, hsa-miR-4781-3p,
hsa-miR-4782-3p, hsa-miR-4793-3p, hsa-miR-4793-5p, hsa-miR-4794, hsa-miR-4796-3p, hsa-miR-483-5p, hsa-miR-484, hsa-miR-486-5p, hsa-miR-495-3p, hsa-miR-498-5p, hsa-miR-5001-3p, hsa-miR-5004-3p, hsa-miR-5006-3p, hsa-miR-5006-5p, hsa-miR-5007-3p, hsa-miR-500b-3p, hsa-miR-504-3p, hsa-miR-505-3p, hsa-miR-508-3p, hsa-miR-508-5p, hsa-miR-5088-3p, hsa-miR-511-3p, hsa-miR-514a-5p, hsa-miR-516b-5p, hsa-miR-518c-5p,
hsa-miR-5193, hsa-miR-5196-3p, hsa-miR-520g-3p, hsa-miR-520h, hsa-miR-541-3p, hsa-miR-542-3p, hsa-miR-544b, hsa-miR-548av-5p, hsa-miR-548k, hsa-miR-550b-2-5p, hsa-miR-5571-5p, hsa-miR-5685, hsa-miR-5688, hsa-miR-5692a, hsa-miR-5693, hsa-miR-5698, hsa-miR-576-3p, hsa-miR-585-3p, hsa-miR-588, hsa-miR-6069, hsa-miR-6086, hsa-miR-6132, hsa-miR-6134, hsa-miR-614, hsa-miR-615-3p,
hsa-miR-616-5p, hsa-miR-623, hsa-miR-6499-3p, hsa-miR-650, hsa-miR-6501-3p, hsa-miR-6501-5p, hsa-miR-6512-3p, hsa-miR-6513-3p, hsa-miR-654-5p, hsa-miR-655-5p, hsa-miR-660-3p, hsa-miR-661, hsa-miR-664a-5p, hsa-miR-665, hsa-miR-6715b-5p, hsa-miR-6720-5p, hsa-miR-6722-5p, hsa-miR-6727-3p, hsa-miR-6729-3p, hsa-miR-6734-3p, hsa-miR-6741-3p, hsa-miR-6747-3p, hsa-miR-675-5p, hsa-miR-6752-3p, hsa-miR-6758-3p,
hsa-miR-6764-5p, hsa-miR-6766-3p, hsa-miR-6767-3p, hsa-miR-6769a-5p, hsa-miR-6769b-5p, hsa-miR-6771-3p, hsa-miR-6778-3p, hsa-miR-6791-3p, hsa-miR-6793-3p, hsa-miR-6795-3p, hsa-miR-6796-3p, hsa-miR-6801-3p, hsa-miR-6808-5p, hsa-miR-6809-3p, hsa-miR-6810-3p, hsa-miR-6817-5p, hsa-miR-6818-3p, hsa-miR-6819-3p, hsa-miR-6826-3p, hsa-miR-6829-3p, hsa-miR-6832-3p, hsa-miR-6832-5p, hsa-miR-6833-3p, hsa-miR-6836-3p, hsa-miR-6836-5p,
hsa-miR-6840-3p, hsa-miR-6851-5p, hsa-miR-6855-5p, hsa-miR-6864-3p, hsa-miR-6868-3p, hsa-miR-6869-5p, hsa-miR-6872-3p, hsa-miR-6877-3p, hsa-miR-6880-5p, hsa-miR-6887-3p, hsa-miR-6890-3p, hsa-miR-6890-5p, hsa-miR-6893-5p, hsa-miR-7-1-3p, hsa-miR-7107-5p, hsa-miR-7109-3p, hsa-miR-7150, hsa-miR-7151-3p, hsa-miR-7157-5p, hsa-miR-7160-5p, hsa-miR-744-3p, hsa-miR-744-5p, hsa-miR-766-3p, hsa-miR-7703, hsa-miR-7705,
hsa-miR-7847-3p, hsa-miR-7977, hsa-miR-8052, hsa-miR-8054, hsa-miR-8055, hsa-miR-8062, hsa-miR-8066, hsa-miR-8068, hsa-miR-8086, hsa-miR-890, hsa-miR-92a-2-5p, hsa-miR-92a-3p, hsa-miR-92b-3p, hsa-miR-940, hsa-miR-96-3p, hsa-miR-98-5p, hsa-miR-99a-5p
